# egg allergy

Organism: Homo sapiens
Source: Harmonizome dataset DISEASES Text-mining Gene-Disease Association Evidence Scores
Set type: disease
Association: gene-disease associations from automated text-mining of biomedical literature
Measurement: association by text-mining

A food allergy that is an allergy or hypersensitivity to dietary substances from the yolk or whites of eggs, causing an overreaction of the immune system which may lead to severe physical symptoms. (Human Disease Ontology, DOID_4377)

Genes (27):
LYZ, FBXW2, NHLH2, D2HGDH, IGHE, IL4, FOXP3, CISH, MS4A2, MYBPC1, CSN1S1, IL2, FLG, TBX21, GATA3, CD79A, EPGN, CD4, CSNK2B, BET1, IL7R, IL2RA, NFAT5, CD63, PTGDS,
IFNG, PER1
